Organism: Homo sapiens
Source: PathWhiz, Enrichment Map gene sets

Genes (30):
- CACNA2D2 (calcium voltage-gated channel auxiliary subunit alpha2delta 2)
- GRIN1 (glutamate ionotropic receptor NMDA type subunit 1)
- CACNB1 (calcium voltage-gated channel auxiliary subunit beta 1)
- ATP1A3 (ATPase Na+/K+ transporting subunit alpha 3)
- SLC6A4 (solute carrier family 6 member 4)
- ATP1A2 (ATPase Na+/K+ transporting subunit alpha 2)
- DRD1 (dopamine receptor D1)
- SCN10A (sodium voltage-gated channel alpha subunit 10)
- PCSK2 (proprotein convertase subtilisin/kexin type 2)
- KCND2 (potassium voltage-gated channel subfamily D member 2)
- ATP1B2 (ATPase Na+/K+ transporting subunit beta 2)
- HTR1A (5-hydroxytryptamine receptor 1A)
- GRIN3A (glutamate ionotropic receptor NMDA type subunit 3A)
- ATP1B4 (ATPase Na+/K+ transporting family member beta 4)
- ATP1A1 (ATPase Na+/K+ transporting subunit alpha 1)
- SLC6A2 (solute carrier family 6 member 2)
- OPRM1 (opioid receptor mu 1)
- SCN1B (sodium voltage-gated channel beta subunit 1)
- FXYD2 (FXYD domain containing ion transport regulator 2)
- CHRNA4 (cholinergic receptor nicotinic alpha 4 subunit)
- CACNA1A (calcium voltage-gated channel subunit alpha1 A)
- KCNIP2 (potassium voltage-gated channel interacting protein 2)
- SLC6A3 (solute carrier family 6 member 3)
- POMC (proopiomelanocortin)
- GRIN2A (glutamate ionotropic receptor NMDA type subunit 2A)
- CHRNB2 (cholinergic receptor nicotinic beta 2 subunit)
- ATP1B3 (ATPase Na+/K+ transporting subunit beta 3)
- ATP1B1 (ATPase Na+/K+ transporting subunit beta 1)
- ADRA1A (adrenoceptor alpha 1A)
- ATP1A4 (ATPase Na+/K+ transporting subunit alpha 4)

Pathway: Propoxyphene Action Pathway
Identifier: PW000649
